# NFKB1 (nuclear factor kappa B subunit 1) (part 4 of 8)

Organism: Homo sapiens
Source: GTRD 20.06
Method: at least one ChIP-seq meta-cluster of the factor in the promoter, -1000 to +100 bp from the transcription start site

Bound genes, continued:
GSTO2 ENSG00000234685 LOC101927269 ENSG00000257489 LCMT2 SLCO2B1 ARIH1 ENSG00000270200 ZSWIM5 ZHX1-C8orf76 ABR ZMYND11 GNAI2 TPM2 MIR504 TBX18 ENSG00000256790 ENSG00000234863 RNF112 LMAN1 MIR5188 AC002064.2 PITX2 H2BC5 ENSG00000283179
ENSG00000226549 ENSG00000269800 DYNC2H1 SDF4 PRR11 NPFFR2 ENO2 CPS1 LOC124901856 PIGQ SAXO6 ADAMTS7P4 DEPP1 ENSG00000233255 POLH ENSG00000269590 MIR6788 MMACHC OR51Q1 ZSWIM4 OR10P1 ZDHHC3 GPRC5C PAPPA2 ENSG00000272431
CIDEB AL021707.4 FRMD6 BEX3 ZYX C1QL4 ENSG00000261423 EDDM13 SPIN4 ENSG00000254223 CD163L1 RALGPS2 ENSG00000266904 HSD17B1-AS1 ENSG00000230910 MIR4437 PGS1 SYBU SDCCAG8 ETFBKMT ENSG00000250850 RNU6-276P CPD CDH6 ENSG00000254150
MAP3K14 ENSG00000277611 ZNF547 ENSG00000224367 AC005522.1 NAV1 BHLHA9 CEACAM16 ZNF721 KCNH7 CCDC47 GEM ENSG00000234175 LINC02149 SRSF7 MTMR7 PLAT CTBP1-DT TSR3 ENSG00000259369 ENSG00000255967 INPP5K MISO1 ATXN7L1 COPS2
EDIL3-DT DUSP16 BAG5 AC005393.1 IAH1 ENSG00000267402 RN7SL711P POLD3 ENSG00000231294 DLL4 ENSG00000237170 ENSG00000257941 TOP2B HCAR2 LOC102723878 ENSG00000178734 ENSG00000250938 C14orf132 RIPOR1 XKR5 PPP1R21 CUL2 AC005042.2 TSLP ITPKA
PCMT1 NREP TRBJ2-6 RPS6KA5 RNU6-12P JAKMIP1 HMGN2 ENSG00000258467 AF127936.1 AL356364.1 OR2B6 EFTUD2 ENSG00000283515 RNU6-35P SLC38A4-AS1 AC010451.2 ADIPOR2 BCL6B PMP22 LSP1P2 COX14 CA1 RPL6P25 SLFN13 LINC00114
MIR5700 MTA3 HCFC2P1 ZMYND19 LINC02688 PIANP BMP2K LOC102724087 LIPE ENSG00000250129 RPL6 DNAJC5G AC008164.1 GLRX5 SEPTIN5 ORMDL3 ABRAXAS2 ZNF234 AL031665.2 ADCY7 ROBO3 ENSG00000180385 ENSG00000228943 UNC79 PTCD3
ENSG00000273066 ENSG00000272967 LOC101928965 ANKRD44 INAFM1 STRN4 RPN1 ENSG00000242285 AC090527.3 CCDC14 ZNF582-DT ENSG00000226944 MANEA-DT ENSG00000228415 ENSG00000233008 PUF60 FAF2 ENSG00000213642 ENSG00000280530 ENSG00000238085 ZFP69B MPDZ HMCN1 PHF11 TSPAN8
PHF23 NAGS MRPL35 AK5 IGKJ1 FTO PKP4 HAUS8 TRAPPC5 TRBV27 H2AZ2-DT ENSG00000280316 AC012442.2 STIM1 AP1S1 MSANTD3 PLAC9 ENSG00000231770 EFNA4 PSD4 WFS1 ILKAP FDXR ATP5MJ FGFBP3
PRADX PDE2A-AS1 CACNA1E CAVIN1 ANKRD11 PPP1R3D FBXL6 ENSG00000276470 CHCHD5 ZGRF1 AF124730.1 RN7SL638P ENSG00000243705 PYGO2 ZMYND10 PRKCE PSMC4 RCN1 TSC22D4 ENSG00000250929 TP63 ENSG00000258999 AGTR1 ENSG00000230312 SDCBP2-AS1
CLPTM1 LINC01750 ERP27 PMS2P3 RPL21P3 AC073842.1 AC005342.1 MIR106B RAB40C LLPH CSTF2T ASCC1 ZNF100 ZNF433-AS1 PRPF39 ENSG00000255807 ZNF850 AC105105.1 RABGAP1L PAX5 OR5J7P ABCA15P TMCO1 PPP1R3B-AS1 BRICD5
AC009403.2 MIR3143 WDTC1 TTC13 CERS2 PEX5L ENSG00000249004 CCDC127 ENSG00000232765 ENSG00000251284 PNCK CKS2 ENSG00000270775 RWDD1 HDAC9 NDUFS6 LINC02572 LINC01012 USP4 ANXA4 ENSG00000237974 AC011468.5 CD46 SLC25A4 AC008608.2
GCH1 LINC02525 LINC02028 AC062032.1 SMIM5 AHR AL355297.3 PLXNC1 ZNF695 MIR6089 SEC63 MCM7 TMEM11 ENSG00000260714 PRSS42P AC069209.1 DNMT3B ENSG00000277496 BABAM1 OR5G5P NECTIN1 LSM14A EXTL2 AGGF1 EEF1A1P19
RNU6-1219P IL21R LOC105370791 TMEM31 AC104389.5 NUP35 ENSG00000278104 BCL2L1 LRRC36 LRRCC1 MALT1-AS1 GUF1 ENSG00000257954 AC083880.1 CDH11 CAAP1 FKBP9 POU2AF3 POLI CAND1 TPT1P5 RPL21P106 OSTN-AS1 ENSG00000212555 ENSG00000280193
ASRGL1 OR10T2 ASTL NTRAS LOC644456 SNAPIN MAFG ENSG00000253874 CAPRIN1 AL442128.2 KLHL36 LOC124904048 PRDX3 POU2AF2 AC023510.2 CDKN2A TNPO3 STX4 FDX2 CDK20 ENSG00000247699 SUPT16H ZBTB22 INSR SLC16A3
POMZP3 TMEM238 RNU6-461P ENSG00000250025 DRC5 CCDC125 CPPED1 ZFAND1 BTN3A1 MRTFA NAALAD2 RNA5SP104 SUCNR1 AC011455.1 ENSG00000280348 RNU6-44P TMEM53 ZDHHC4 REX1BD AC109462.3 DAZAP2 H1-3 S100A4 FAM216A UBA52
AL162430.2 AC069234.3 LRSAM1 HLA-J AC023389.1 AL357054.4 GRB10 NME2 NRBP1 ENSG00000279097 STARD13 C11orf96 TTF2 OR2AM1P RPL35AP17 SLC9A7 AQP6 TMEM123-DT AP002008.1 TAAR1 RRM2B ENSG00000276991 TRAPPC13 ZNF770 VWA8P1
LINC02608 MYOM2 STXBP6 HSBP1 ZNF30 ENSG00000232675 GTSCR1 VKORC1L1 RPAIN ENSG00000249661 ENSG00000229388 RGS8 ZNF668 DISC1 PAFAH2 SARNP PPP1R15B SUN2 AL592164.1 IER2 SLCO5A1-AS1 RNU6-541P KIAA1614 AGK-DT STPG1
PRPF19 ENSG00000220908 TRPS1 AOC3 RBPMS GNAS SFI1 ZNF48 HOXA10-HOXA9 CNIH3 MYEF2 ABCD4 EAF1 PDAP1 MIS18BP1 SPATC1L AL133492.1 RPS20P15 DUSP22 AC092745.1 KCNA1 ZNF160 AC091820.2 SUV39H2 ZNF155
RNA5SP115 PMF1 IFIT1B ZBTB7A H3C9P EDEM1 CENPBD1P AC095057.3 CAPN15 OSGEPL1-AS1 RAB40B BRI3BP AC092675.1 TRPC4AP ZNF677 ENSG00000227133 KCNC3 KYNU FOXE3 LINC02265 RHEBL1 ENSG00000272721 ECHS1 ELL ASTN2
AOC1 DDX19B MIA2 SULT6B1 CLMAT3 ZW10 AL355472.3 NDUFV1 SALL2 DHCR7-DT CCT2 STAG1 AMIGO2 ENSG00000254985 ETS1 ENSG00000255145 CCT6B PKMYT1 DZANK1 AC008957.2 AC068205.1 AP006621.1 ENSG00000267142 AC112236.2 TMEM260
FAR1 LINC01569 TAPBP GUCD1 LYRM2 DENND5B ITGA9-AS1 LINC01629 CORIN-AS1 AC078802.1 ENSG00000276229 LOC101927018 ENSG00000166848 CDIPTOSP TNRC6C-AS1 NDUFA10 AL135902.2 ENSG00000257951 CBX8 ANGEL1 RNU6-75P ZNF529 AC080078.2 VIM GRINA
LOC124906346 LINC02823 C2orf72 AL359915.1 FABP5P5 ABTB1 MIR3682 ENSG00000243832 CFLAR-AS1 TTC7B ENSG00000247049 PGAM5 RN7SKP85 KPNA4 BRCA2 ZDHHC19 AL731577.1 LOC105376713 NUP93-DT ZNF324 ENSG00000255763 FAM107A AL020994.1 PITX1 IL6
RNF113A NEIL1 RNU6-1275P ENSG00000236153 MRPL21 LNCPOIR DOC2B IKZF5 ENSG00000233109 TSTD1 TSLIG3B LINC02366 ENSG00000229671 EXOC6B AL031710.2 DCAF12 AC099684.3 ENSG00000261002 KATNB1 RNU6ATAC14P IGHVIII-47-1 CHMP6 DQX1 VNN3P KCNK1
ENSG00000232080 HAT1 AL136038.2 MDC1-AS1 AC025566.1 LINC01686 GPR63 ENSG00000277718 MIR4512 AC106028.2 CABLES2 DET1 AL451081.1 ZNF688 CEP350 SUGT1-DT AL590822.1 SNORD53B CAPSL CERS4 ENSG00000225880 RASA1 ENSG00000269540 AC015813.4 PGBD4
MYOCD-AS1 SUOX PGM5P2 ENSG00000270652 CACNB2 TRIM69 MIR136 ENSG00000231881 TIA1 PILRA AC002470.1 RNPC3-DT EEF2KMT PFKL ENSG00000272455 LOC127814295 DHX33 TPRA1 IGHVII-44-2 ADGRE3 SGCA SSBP2 TBL1XR1 ZNF671 MIR4256
MADD-AS1 PUS7L KDM2A TRRAP RN7SKP279 PPIA OR13C2 STK32A AGO2 GCC2 LINC01217 RPL23AP82 DHX58 ZNF335 GGT1 ENSG00000184414 IL12A PICSAR QTRT2 ZDHHC11 AC002310.2 ANAPC10 KCNQ1DN ENSG00000258754 PLSCR1
CHSY1 AP005120.1 KRT10-AS1 HMGN1P10 RNU6-277P LOC100421087 ENSG00000278041 ENSG00000272476 GOLGA8A ENSG00000242337 TTBK1 ENSG00000259641 AC004706.1 AL512652.1 PRRX1 LINC02936 STPG3-AS1 GALNT13 ARPC4 SP140 RNU6-887P EXOC8 ENSG00000231978 ORC2 COX6A2
AVPR1B KLRC1 ENSG00000280684 USP14 EXOSC9 BCKDHB ENSG00000281267 ZXDC MNMIP1 TRAC RPL24P9 PLP1 ENSG00000236712 PSEN1 ICAM5 NOD2 ZBED8L AL121901.1 FOLR2 PTPRF LOC105378482 AC018442.2 SKP1 RRM2P2 ZNF397
LSAMP Z92544.2 RNU6-800P ZFAND3 ETFRF1 ENSG00000213033 ENSG00000224851 CCNF TRAV12-1 C1orf105 H2BC27P SRGAP2 IGF2BP2-AS1 RPL17-C18orf32 LSAMP-AS1 EIF2A TPST2 ENSG00000273812 RIOK3 RPL32P20 CNEP1R1 TBL3 CUX2 LINC00158 NCOA1
MT-TC CHST8 MORF4L1 ENSG00000230551 MTO1 FRMD3-AS1 ENSG00000241069 BRD3 TRIM58 THAP7-AS1 AL590093.1 SOCS2-AS1 MIR615 CYP4A22 ZDHHC17 ENSG00000250407 AACS CMTM4 AL158817.1 RPL5P24 WNT10A LANCL3 GPHN ZNF436 PUS1
LINC01013 KIAA1143 AP001160.2 CALY SNAPC3 SYCE3 NEK10 COL16A1 AP002439.1 ENSG00000233971 SPMIP4 CELF3 GLCE RPS2P24 AC010761.5 ENSG00000225066 ENSG00000255533 RNA5SP187 RPA2 C10orf90 SBK2 RNU2-63P ENSG00000283590 CCNL2 IMP4
ACSL3 TAF12 ENSG00000237234 AC008403.3 ANGPTL5 AL050338.1 RPL17P29 HUWE1 AC079226.1 ARHGEF7 RNA5SP131 ENSG00000198923 DPY19L2 ENSG00000255213 LINC00305 MAN2C1 SYK ARFGAP1 ROCK1 ENSG00000235363 ENSG00000270099 RPS26P4 ARMH3 HOXA2 SCOC
NADK2 KCNH1 H2AX SH3BP5L SBF2 LINC00680 IBA57 ROBO1 AC007014.2 AC009754.1 AC010319.5 AKIRIN1 ENSG00000251445 RNF216 TMEM175 STC2 SLC24A4 CKAP2-DT SLC12A4 SLC44A3 AC007378.1 RILPL2 RNF2 AC016994.1 SMIM7
APLP1 UTS2B ENSG00000224540 TSPAN17 NPTX2 IFRD2 TJP3 ENSG00000214853 SERPINB6 CHRNA1 AUH SMCO4 AL133551.1 CREB5 RNU11-6P ENSG00000261442 ENSG00000252870 MLXIPL ENSG00000248461 CXCL8 CFAP97 ENSG00000272162 ENSG00000273299 TMPRSS11D FARSB
ENSG00000250508 PSMA3-AS1 DOK1 AC080129.1 ODF2 LOC100420089 MKNK1 RNU6-218P STK11 ENSG00000246898 RRP7A LOC124905170 DLX1 DUS1L LRCH4 AC108136.1 BTG1 MYOM3 ENSG00000220204 PFN2 ENSG00000171570 RUNDC3B RNU6-1045P AL160290.1 PRMT6
CCDC90B LUC7L CCND1 EPB41L2 CYP19A1 MIR617 SEC61B CSKMT H2BC26 KCTD13 STAG3L3 PIAS2 ENSG00000225693 STMP1 AC025287.2 MTRF1L ENSG00000227493 LINC02133 MIF4GD FRMPD4 HAGHL RNF41 SDF2 RNU2-45P ENSG00000280423
MIR1470 MIR4508 OR10R1P LOC124901196 NAGA LINC00973 RGS2 ASB9 RIC3 ZFP90 ENSG00000256196 AL645608.7 L34079.3 RABEP1 ENOX2 ENSG00000251182 DPP7 ENSG00000261429 ENSG00000275981 LINC02245 RPL10 ENSG00000281620 DMC1 PPP2R2C SNX30
LINC01923 LINC01191 NSFL1C ACTR8 TMEM182 ENSG00000256725 LOC100289206 ENSG00000225264 BPTF KIAA1671 DYNC1I2 COL9A2 KCNN3 RPS12P6 SIX2 JADE3 KIF21B EBF4 LINC01126 ENSG00000236199 LINC02465 ZNF861P RABEPK ENSG00000226756 CHD9
ENSG00000219891 FGD6 EZH2 SELENOO GPC1 FGFR1 ORC5 FAF1 DLGAP2 NTAN1 SULT1C3 RWDD2B DIAPH1 RARB ENSG00000275372 ENSG00000237844 SERTAD1 ENSG00000280331 PTPRH TXNDC5 CHIAP1 ZNF124 ZNF33A PURPL MEN1
ADGRG7 SESN2 AC022154.1 HACD2 AGA LBX1-AS1 LCN2 TRIM68 ENSG00000238290 ENSG00000258519 ANO10 MAP3K15 DFFBP1 ENSG00000230731 AC018358.1 ENSG00000280426 CITED2 WNK2 SYCE2 NRN1 BMP4 HELLS TCF24 AL034428.1 NICN1
CHIC1 RPGRIP1L MTARC1 SLC66A1 RPP25 COA6-AS1 CLK1 ZNF431 PDK1P1 AC018541.1 DNAJB5-DT MIR4710 EIF4E3 RPL18 AC008870.3 FSD1 DHPS AL592301.1 ENSG00000188223 SYT8 ENSG00000233492 TMC1 AC016405.2 EMP3 GTF2A1
RNA5SP380 MDS2 ZACN RHBDF2 SLC14A2 FOCAD FANCD2 AC004839.2 GSK3A ENSG00000270067 ZFHX3 RNU6ATAC21P AC007795.1 AL590787.1 MIR8066 RDH10 FAM120A NAPSA DYNC1LI2 COPS8-DT ENSG00000224412 WDFY3 TNNI3 SNX25 AC106795.2
ENSG00000279289 ENSG00000235645 NUP50P4 CHMP4A WDR82 FER MIR589 ENSG00000234274 ENSG00000243023 CBFB AC092667.1 ENSG00000267422 AC090922.1 STRN PEDS1-UBE2V1 TTC1 MED13 ADAMTS17 CUX1 GSPT1 PAXIP1-DT SRP72P2 AC105150.1 RFPL4AP4 AC026523.1
DNAI1 CEBPA MYNN IMMP2L SLC25A3 SPDL1 UCHL5 SPART AL139316.1 MTA2 ENSG00000264834 CENPO MFSD6L ZNF585B ENSG00000272446 PGM3 ENSG00000256377 ERVMER34-1 CHRAC1 ENSG00000234099 ENSG00000177337 MFAP4 PELI2 SMC5 LINC02932
INSM2 AC016831.6 VEGFB STAT1 CRYAB CREBZF ZMYM2 GPR149 AQP11 ENSG00000280401 LIN52 WWTR1-AS1 SPRYD4 FIG4 HSF2 ASB4 LINC02097 MCM6 SDC1 MRPS10P1 LCP2 NSUN2 PGLS-DT PBX4 ZC2HC1A
AC114776.1 MARK2 UTP18 ARHGEF17 MUC6 CCDC28A NYNRIN ZNF236 POFUT3 ENSG00000228242 ENSG00000224208 NCAPG2 ENSG00000271949 H4C4 USP19 ENSG00000261711 PPIAP28 H1-4 ENSG00000273712 ERAL1 CXCL11 ENSG00000270607 LOC105371574 PARP4 RNU4-91P
CCZ1B AC010967.2 RPAP1 ABT1 LINC00886 SERP1 NTMT1 LOC105371559 PRMT2IP IQGAP2 AL157813.1 NIPSNAP3A HAPSTR1 TOR1AIP1 RIPK1 ENSG00000274150 SGMS1 AC080013.3 FCHSD2 ENSG00000217805 STK36 ABTB2 NPM1P25 TECTA PNN-AS1
ENSG00000261349 AC096745.2 HK2 GATD1 TMEM200C SCRT1 DPH3P2 ENSG00000226196 ZNF385B ENSG00000227227 DSTYK WARS2P1 F10-AS1 RN7SL217P NAGPA-AS1 DERL1 ENSG00000270711 AC090739.1 FBXO48 PARP15 ENSG00000253899 ENSG00000253227 LINC01547 ENSG00000231335 AP003123.1
CCNO-DT ENSG00000244259 DOK7 CYRIB CEP250 BICRA AC104574.2 ZNF628 PLGRKT RPL9P30 ATP5MC1 ENSG00000271380 SRRM2-AS1 AC005381.1 DBP EXD3 CZIB NEU4 MIR4502 TAF10 AL158055.1 SAC3D1 GPM6A ENSG00000278999 WDR47
MREG SBF2-AS1 LMOD2 GPR183 RORA MIR495 DEXI RN7SL333P CDKN2C ENSG00000254755 AZGP1 LINC01275 CPVL MTND2P27 AP1S3 HSCB RPL21P137 ZKSCAN8 AF233439.2 CDC50A N4BP1 ZNF316 ENSG00000271099 PHACTR2P1 SLCO6A1
C11orf86 ENSG00000231684 MYL7 KCNH6 LINC00922 SLC2A9 SERTM1 UQCRH MIR5581 CLSTN3 ENSG00000236217 TMEM14B-DT LEO1 CYP46A1 PYROXD2 TRPM1 BIN2P2 MTHFD1L SPCS2 VSNL1 HNRNPA1P6 DAO PFKFB4 SEPTIN7P3 ZNF839
ENSG00000238029 SYNPR-AS1 NEXMIF TRMT1L CSF2RB COPA SPTA1 AP5M1 LARS1 EIF2AK3-DT SNRPCP14 RPS20P25 PISRT1 MT-TY ZNF189 GLOD4 LNX1 STK26 PAQR3 AL353651.1 ENSG00000254979 PFDN2 WWC3 ST3GAL6 MIR105-2
COL6A6 SMIM47 NIBAN3 IL6ST ENSG00000278193 ADAMTS19 FANK1 SRPK2P1 POLR2J4 TRIM67-AS1 PHC3 ZNF7 RPL21P114 CD52 AC145124.1 ANKMY1 ENSG00000270412 CTNNA1 RBM34 TMEM63A ATP2C1 SLC41A1 RN7SL478P CCNP AC024060.1
PYURF DOCK4 PIKFYVE TBX21 AGPS AL357793.1 CTNND2 TMEM232 AC106732.1 CD151 TMEM245 FRRS1L ENSG00000232727 WSB1 JMJD7-PLA2G4B SYNJ2 ENSG00000279656 LCK METTL21A GPC5 SSBP4 COMMD1 AL160163.1 MSANTD2 AP3S2
EPB42 RNU6-19P JTBP1 EEF1A1P14 LINC02039 AP003049.2 PLCD1 AC073896.4 NCKIPSD ENSG00000227813 USP13 MRAS LINC02579 BRSK1 TDRD9 LINC00415 SKP2 TRGV8 NTAQ1 ALDH1L1 LINC00528 ENSG00000265630 NUDT5 ENSG00000251161 AC026401.3
SAXO5 ENSG00000266076 NFATC2 ENSG00000185319 NAXD HSP90B2P DDX27 AL645608.8 FABP6 CLYBL FHAD1-AS1 LDHD ZFR NUAK2 ZNF594 WNT11 SNORA68 ENSG00000239872 ENSG00000233974 RN7SL454P MCM4 PSTPIP1 MIR4520-1 PCBP3 AC009118.1
MAPKAP1 RDX ATG2A ZNF575 ENSG00000235497 LCMT1-AS2 GJA10 LINC02098 RNY4P13 AP002478.2 AC127496.4 AC087235.2 LRP2BP KIF3B ENSG00000226025 KCNMB4 AC008764.7 CTSE ENTR1 METTL25 THAP12 GPC3 LIN7A RNU6-1129P GRID2
FTSJ1 MED9 LINC01585 SERPINB10 QRSL1P1 QNG1 C1orf159 MIR3666 PANK3 AL359636.1 PDE11A CCT8 METTL8 CCDC157 CCDC141 CHIT1 MIR4764 ACTG1P16 LMO4 RAB5B GPD1L PES1P1 RPL38 ARID3B AP4E1
LINC02026 MPC2 LAMA2 WWOX PPIAP56 AC004825.2 ENSG00000256356 BPIFB4 AC004477.3 AC010733.2 ENSG00000270718 PIGO-AS1 LOC101927259 CIMIP2A XRCC1 CDK6 WDR12 LOC105377198 ENSG00000219284 LRRTM3 NMT2 ARMH1 TBK1 SNORD73B PSMD13
AC093520.1 MIR1267 LOC101928796 SOX12 LOC100421868 TNF SERPING1 LOC124900538 BX546450.2 TPI1P2 MTMR8 ENSG00000267432 ENSG00000240535 ENSG00000268858 AC004597.1 PTOV1 HOXD10 LYZL2 ODAPH GARS1 PLEKHA2 ZNF76 FNBP1 SELENBP1 RPL7AP7
PPIL6 HOXC-AS2 LOC124900533 KIAA1328 AC117503.1 CFAP300 AC024267.6 QRICH1 CCL4L2 AL590714.1 GTF2A2 GNG7 ENSG00000179420 SF3A2 ENSG00000203709 RBBP6 SLC28A3-AS1 FYN ENSG00000253391 SLK CCDC74A MIR4470 ENSG00000214189 PRXL2B TUBB3
LRP5 AC093788.1 AP000763.4 PLK4 STK38L PRKRIP1 ENSG00000146147 PEG10 MRPL11 ENSG00000231310 TSPAN15 IGF2BP3 LRRC75B ZNF449 ENSG00000266933 IRF7 C19orf44 RNA5SP155 TMEM129 CWF19L2 SLC20A2 ELOVL7 ENSG00000255900 ENSG00000124593 DGKQ
P3H1 GIGYF2 CACHD1 SRSF2 RPH3AL PDE9A MIR3945 DUSP6 CLDN3 GPNMB ENSG00000274855 TIAM2 HOXB3 REM1 USP27X LOC100506224 Z98752.4 RPL10P16 NARF-AS2 AC093911.1 DYRK1A GABPA RABL2B ENSG00000246560 ANKRD17-DT
AC139530.1 SKOR1 GRM5 ACVR2B CHKB ZNHIT3 INCENP AC096649.1 AC018450.1 ENSG00000232594 ZNF430 CCDC80 ENSG00000248415 B4GALT4 SLC13A4 ATP5MG SIN3B FEM1AP3 GGA2 HCG25 ANP32D TM6SF1 NOS2 TYMSP2 ETV4
BRINP2 RHBDL2 LIME1 RPL31P5 KIF23 BSG ADAT2 AC126696.1 ENSG00000228791 PRPF3 TRMT13 ANXA8 KLHL10 LRRC37B RNU1-124P ING5 ENSG00000254635 PIN4 FAUP4 ENSG00000258215 PICALM LINC00613 MRPL13 ENSG00000214125 PIWIL4
ENSG00000279513 AL391645.1 LOC124903956 KCNK4-CATSPERZ ZCCHC8 SRSF12 GNAI3 GLIS3 SLC2A4 ZNF611 TBX5-AS1 RPS6KA1 MBL2 ENSG00000214178 AC145285.2 MYOM1 CMTM5 KANK2 L3MBTL2 PRPS2 PRB3 BEND6 COXFA4L2 ENSG00000279430 RFNG
SELENOI ENSG00000236307 PPWD1 TRIM6 ENSG00000223741 TPM1 PTPRC CCAR2 RAB30-DT RNY3P9 ENSG00000235991 AL158071.4 ITGB8 GPR158 UACA SASH1 CCL14 SAFB2 ALG13 KREMEN2 MIR4273 CPEB3 ZNF185 ENSG00000257953 LINC01270
AC239800.2 HBM LOC101927687 AC025154.1 ENSG00000237606 CHTF8 ATXN1 ENSG00000249601 RAPGEF5 AC130651.1 LINC00656 GDA CASP6 CYFIP1 MIR135A1 MAL2 IRX4 VPS13A OR7E14P ENSG00000253553 LINC02294 TAL1 TSLIG2 MIR544A C1RL-AS1
GALNT6 MYO1B-AS1 FAM204A CDC42SE2 ENSG00000243974 ENSG00000223282 ENSG00000218180 ZDHHC2 WDPCP CHST12 RPL7P57 RNU2-34P ENSG00000270969 RPS13P8 ENSG00000232644 IFIH1 AL359962.1 AC026780.1 ZNF318 GRAMD4 PMEPA1 FLII VPS18 FGFR2 CIMAP2
TNRC18 AFAP1-AS1 ENSG00000280373 ZNF546 DCAF13P1 LRRC8C IFI27L1 AC005082.1 STIM2-AS1 ENSG00000255700 BCL2L13 CDR2 ENSG00000259354 RNF223 OR52E4 ENSG00000250306 ENSG00000278404 DOLK FASTKD3 ENSG00000233833 MYORG ENSG00000267314 AC006159.1 SLC35A4 ENSG00000227718
ENSG00000267699 RPL17P2 COX10-DT ARSB DGKD SGSM2 CDC42EP2 LINS1 SLC26A9 ENSG00000281889 GABRA2 KRT6B WASL-DT LNCROPM PCGF1 ENSG00000238132 LINC02643 MCMBP NPIPB2 ENSG00000224861 ZNF439 LOC124900312 ENSG00000267194 RPSAP45 ENSG00000259562
CFAP299 AC021242.3 CLEC16A MROH1 ENSG00000228506 RFX2-AS1 SLC6A15 SAP30-DT PRKCSH ENSG00000238022 SHH LINC01925 MEAF6 GOLGA3 TDRD12 RNU6-424P ENSG00000247324 ZDHHC9 POLR1A CDCA3 BHLHE41 RPS7P4 TRPM3 GDPD4 JAKMIP2
AC022784.3 FOS VTRNA1-1 CYC1 MON1A RNU6-777P HES7 LOC124900182 CBL MSC-AS1 PBDC1 GPR39 LINC03033 ERBB2 ENSG00000271486 ADAMTS18 COL1A2 F5 BTNL2 CHIAP2 AMZ2P1 CLPP APPL2 TBC1D12 ENSG00000280092
BARX2 RN7SL255P ENSG00000227055 RPS6KA4 SQLE-DT ZNF84 RPGR KBTBD2 ENSG00000240435 HBP1 PER3 CCNK VRTN ENSG00000280265 MRPS30-DT LDHC GBP1 OAS3 BCR WFDC2 FBXO47 AC025370.1 ITPR1 TAFAZZIN RANBP6
AC021860.1 SETDB2 H4C6 H2AC6 ENSG00000232874 RPS14 IGLV3-22 WDR77 ENSG00000264373 ENSG00000249031 AC139149.1 ZNF518A VOPP1 TZMP1 FBXO3 GMPR2 LINC02983 ENSG00000255823 MORN5 ZNF25 ENSG00000213872 APTX LOLI1 ENSG00000279138 KCTD12
MS4A3 LINC01262 CHEK2 ITGA2B TACR2 CXCL1 CNBD2 RHOG RBM15-AS1 LOC101927993 LOC124900193 PSIP1 ODF2-AS1 ADRM1 G3BP1 SLC35E1 LOC105371824 LOC105369728 ENSG00000244358 CCPG1 LINC00667 AC007848.2 AL136131.2 LHPP AL136982.7
CRMP1 RPL35P10 ENSG00000240520 INTS8 RAB11A AKAP3 MAFA ENSG00000234813 ENSG00000256148 LINC02955 SLC51A UHRF2 WASHC5 MAT2B AC005696.1 AL390728.5 NUCB2 CTRL SMIM29 CLXN RNU6-653P FAM111A-DT ZPLD2P ENSG00000247317 GRIP2
ENSG00000181222 ENSG00000253261 LEPR LRRC31 ENSG00000228460 SLC25A14 PHLDA2 GNPNAT1 ZSCAN25 MRPS2 ENSG00000236442 FEZ2 ENSG00000279650 CYREN LINC01347 MAPKAPK3 ENSG00000175741 FAM124A KXD1 ZNF385D ST7L MKNK2 AP001363.2 GNB2 PPP3CB
SLC35B2 ENSG00000280212 BRINP3 ARRDC1 AC010680.1 HECA C2orf15 ENSG00000225741 BNIP3P10 ENSG00000255309 RNU2-65P AL035409.1 VIRMA PKD2L2 ZNF419 RBM12 ALG1 DUSP1 DHFR2 ENSG00000235151 SUSD1 RNA5SP211 LINC01228 RABGGTB AC104457.2
AC004771.3 RNA5SP431 RAPGEF3 ENSG00000149443 GBP7 ENSG00000234690 POLRMT SLC71A2 ATP5PF TMEM242 SF3B2 ZNF227 ENSG00000264458 WDR62 MOGAT3 ENSG00000260618 ZBTB3 ENSG00000279964 AL138963.1 AL137244.1 ENSG00000224730 UBR1 AC079352.1 MED25 SHISA5
ENSG00000282199 SETD1B CASC11 LINC01932 TXNDC9 ENSG00000279320 EML1 PATE1 NLRC5 LIPN H2BC10 ENSG00000266416 SAE1 ICAM3 AP001439.1 ENSG00000224550 QSOX2 STXBP3 KARS1 DDX39B TIMM44 ENSG00000245750 AL035416.1 ARID4A ZHX2
SLC35E4 SNORD17 ENSG00000255376 AC005920.2 RN7SL684P LINC01922 EHD2 TFAM ENSG00000280345 PVT1 CXXC5 RNF115 SLC4A5 TUBA1A LINC01737 AL353813.1 ZNF267 AC084346.1 AVPR1B-DT RCOR1 RAB11FIP4 TANK AC011595.1 CFAP57 LRRIQ1
GMPPA ENSG00000279792 HTRA2 LRCH3 SPAG16 PRECSIT CSNK1G3 AL356124.2 C16orf95-DT SCTR OPCML-IT1 USB1 AC100791.1 HIBADH AC015802.5 P4HA2 RHOBTB3 AC016168.1 VLDLR-AS1 LINC01402 C17orf114 ANXA6 ENSG00000273234 ENSG00000227068 KRTAP9-3
PYM1 ENSG00000214289 RNU4-43P ENSG00000280392 USP17L24 NXPE3 ENSG00000259060 LINC03063 IL31RA MCM2 ENSG00000271414 AC005972.3 RPEP1 ZNF883 AC114956.1 AC009126.1 TMLHE DOCK5 FBXL12 QTMAN SLC36A1 IRF9 MIR548W IGKC AFG3L1P
KIF23-AS1 ENSG00000271849 BPIFA4P AL020996.1 FAM114A1 SLPI LCA5 SH2D2A AC004775.1 SARS2 LEMD1-DT FAF2P1 PRCD MAP2 HSP90AB1 ENSG00000247993 CSNK1G2 SSBP1 BCL7C HOXA5 RN7SKP239 LRRK2 RPS8P5 SLC47A1 GRK6
RPS27A NDUFS3 ANPEP LOC105377043 PLEKHB2 COLGALT1 BMPR2 SLC5A4-AS1 RNA5SP354 MT-CO1 MCTP1 TRIB1 EPS15 GALNT7-DT PARN VPS39 HMGCLL1 PPP2R3C ENSG00000244541 TRIM4 AC022167.1 ENSG00000270664 IL17RE HSPB1 RAB3C
GABRQ LINC00910 FANCM CENATAC HTR3A POLR3G ENSG00000258881 ENSG00000257303 ZNF25-DT MIR524 USP37 MIR642A COL4A5 RNU2-56P AC242426.2 NCOA7-AS1 SKIL MIEF1 POLE AOX1 ENSG00000226133 DNAI3 TNFAIP3 AC008676.1 RNU6-1179P
ENSG00000214857 ENSG00000271200 TRABD-AS1 CCNB1IP1 ENSG00000260614 PGM5 RNF14 GON7 SNORA16A AC004253.2 KLF16 AL513211.1 SENP6 FUBP3 ENSG00000272502 ATG5 TNFRSF10B-AS1 AC004584.1 ENSG00000224093 EIF2AK3-AS1 ZBTB49 AC020551.1 NEDD9 ZNF658 BCL11B
MIR4668 NUCKS1 MMP3 MIR450B AL121612.1 ENSG00000243423 ENSG00000249673 HLA-DPB2 GSTO3P AC023669.2 ETFA UBE2H ENSG00000259099 PITPNC1 KRT18P46 HOXC-AS1 PPP1R12B PEMT AL592430.1 ENSG00000283312 CRYBB1 SLC68A1 SLC25A32 CFAP74 ENSG00000256500
TMC2 TMEM51-AS1 KCTD6 RALB RNU6-183P LOC105370455 SPRY1 ENSG00000231991 TCAM1P ANKRD40 KRT7 CTPS2 LPIN3 FOXB2 ARB2A ENSG00000264388 TNIP2 QARS1 MAP4K4 TMEM14B AC122688.2 IDE CEACAM22P CDC25B ENSG00000257221
ETNK1-DT LINC01851 C6orf136 RNF141 AC002401.4 TGIF2-RAB5IF COL11A1 ZNF75D CD79B SPMIP8 AC026202.2 FGF19 LINC03122 ENSG00000233639 ENSG00000270149 CYSLTR1 C2orf42 LINC02268 MDK SF3B3 ZNF616 ENSG00000229539 PAPOLB GPN1 GALNT7
FAM177B IFNAR2 ABCD1 NPLOC4 RPL7L1P16 MTND1P8 ARHGAP31-AS1 AC126323.5 PHLDB3 ZKSCAN7 RN7SL794P EMX1 NFE2L2 CIAO2A IARS2 RNU6-995P PTAR1 ENSG00000236861 OLFML2A MAGOH ENSG00000265888 GABPB1 EFCAB14 ELAVL1 AC040977.1
C9orf50 GARS1P1 ENSG00000232098 AC135279.4 LRRC55 ENSG00000279469 HEXD PMS2CL HNRNPUL2 ARF6 AL592494.1 ENSG00000225671 ENSG00000198406 ZFAT LOC105372295 RNU6-564P EPHA2 MAGI2-AS3 GP1BA TBCA MS4A5 QTMAN-AS1 ENSG00000260914 SERPINF1 IQCJ-SCHIP1
AL691482.3 CD68 ENSG00000229204 SPATA31H1 AC011939.2 IL36RN ABCC11 SIGLEC15 HOTAIRM1 DNAH6 MIR4643 NF1 TSPAN13 ENSG00000229840 WASF1 ZRANB2-DT ENTHD1 LINC01671 ENSG00000277576 ENSG00000239445 KRABD1-AS1 NECAP1 MRPS25 USP47 USP43
AC244453.2 SUGP2 AC027018.1 PSMA1 CHMP4B MIR137HG RPL5P8 AADACP1 ENSG00000227946 AC009803.2 ENSG00000225960 TNC TESPA1 ENSG00000235454 OPRM1 HOXB4 ENSG00000280200 DLG4 SMAD2 HNF1A-AS1 ENSG00000220804 NHSL1 FEM1AP2 SRP14-DT AC103724.3
PEBP4 LRRFIP2 ENSG00000241282 BIK ENSG00000273621 AC073263.2 ZNF225 CCNJ CCDC192 HLA-C ENSG00000259367 RIBC1 PRKAG2 LINC00572 FCRLA PPP3R1 BUD13 ENSG00000279143 ENOSF1 WDR27 VAT1L PTPRM DLGAP3 ENSG00000257252 CENPT
PHLPP1 ENSG00000217094 CIMIP2B AL138899.1 LRBA-AS1 LINC02389 ZC3H14 IFIT1 ENSG00000266969 PJA2 MCM8 ENSG00000256128 DMTF1-AS1 UNC50 EGFLAM ENSG00000267146 ENSG00000227078 CACNA1D TYMP STX10 LINC02201 TRAJ27 RNU6-1267P MGA LY6G5C
ZWILCH ENSG00000223398 ENSG00000243766 ENC1 MAGOH-DT JPH1 RNU6-639P TRDD3 ZNF319 ENSG00000236816 NANS AC100835.1 KIF11 ZNF493 HMOX2 AL392046.1 ATF7 ENSG00000236352 SAMD14 TMEM101 AC027682.5 ZNF225-AS1 IGFL4 LINC00635 HOOK3
AC093916.1 LAG3 CCNE2 ENSG00000263154 UBE2G1 ENSG00000225675 RNU6-843P ENSG00000125385 ENSG00000234350 RLN1 FHIP1B RNF186-AS1 FAT1 PHKA1 PRR16 DMAC2L TIMM23 B3GLCT SMYD3 TP53I13 SLC1A5 LINC03009 RPLP0P7 EOLA1 LINC02443
ARF4 POLD4 RPL15 HNRNPF LOC105374796 APOBEC3C NMI RASA2 AC051619.7 CARD19 ENSG00000244730 ENSG00000223485 USP36 AL844908.2 S100A16 MIR4290 ENSG00000268163 ENSG00000278924 IFITM5 HOXB2 IFT27 ENSG00000278898 CHCHD10 HHLA2 TTC28-AS1
ENSG00000256276 PRKG2-AS1 SRGAP2C ENSG00000279827 SLC39A9 MRPL15 GBP3 PRKCQ-AS1 RN7SKP106 GS1-279B7.1 MYPOP TRIM41 ENSG00000267002 ENSG00000225486 PTS EIF3J-DT CXXC4 TXNDC15 INPP5J LRRC1 UXT ENSG00000266997 RIC8B RPL19P13 WDR59
CFL1P1 PDIA6 RRAGC ATL1 FLT3LG SEC1P ZNF320 ENSG00000251298 EFHB AKAP12 GSDMC TOPBP1 TLR5 FAM241A ELOA CYB561D1 AC022960.1 GPR141 CLCN1 TRIM67 ENSG00000227864 AP005899.1 AC008735.1 AL008718.2 AC004917.1
AC001226.1 ZNF605 DDI2 WTAP AC010883.1 ENSG00000231113 FKBPL ENSG00000264813 RNA5SP290 ENSG00000259425 MRPL18 CSNK1D ENSG00000273004 TUT1 PIK3AP1 ENSG00000259130 BAG6 ENSG00000239899 H2BC18 ENSG00000248637 ARPC2 ENSG00000226856 PDK1 HSD52 MIOS
PSMD9 LINC01854 FOXRED2 ENSG00000226030 STAT2 THAP3 RNU6-720P ARHGAP29 RARS2 PIGN PMS2P4 LOC101927344 TTC39C ENSG00000260483 MID1IP1 LOC100288146 PPP1CB ENSG00000244295 AL590408.1 KREMEN1 TMEM198 IPO11 NES RPL31P15 SLC9B1
SLC11A1 VHL ENSG00000237174 ENSG00000262801 ENSG00000224928 PRR4 TMEM277P TENT5A RPAP2 LOC100507562 BLOC1S4 TCF7L1 SURF1 ENSG00000259522 PTPN22 ENSG00000226864 TIGD7 TRIP10 ENSG00000248539 ABCA12 TMEM273 NUP98 ENSG00000233190 ENO1-AS1 CD34
GOLM2 HELZ2 CATSPERT KRT6A N4BP2L1 NLRP10 ALG14 GMCL1 IPCEF1 AP3B1 TSPAN14 VWA3B RITA1 ZMYM3 YBX1 HS3ST5 LOC124901995 GFER HMGB1P12 ENSG00000217776 ANO8 ENSG00000277498 GMFB TIMP1 TXN2
TIMM17B ENSG00000250728 ENSG00000249494 POLD2 RFX2 ENSG00000243402 CLP1 SLC35D4 INTS6L LOC128071543 RNVU1-28 ENSG00000273106 SUFU P4HA3 RAB30 SLC36A4 INKA1 PPP1R42 RN7SL623P LAMA5 GALNTL6 COPS5 AC025539.1 SGMS2 NCAM2
ENSG00000204060 ENSG00000231005 AC005244.2 EFHC1 PTX4 ENSG00000253224 MRPS15 BAIAP2 SERPINB2 RPL7L1P9 OR4X2 CIDEC STAM RNU4ATAC5P FASTKD1 LINC01895 ENSG00000224579 UPF2 Z98884.2 AC011466.3 NIFKP1 ZNF221 USP24 PEX11A KDM5A
ENSG00000253428 C3orf85 RPL7AP62 ENSG00000231764 TMEM191A DMXL1 MRPS28 PET117 ZNF33B LINC02491 KRT23 MIR6763 ENSG00000279366 CHST15 GSTA2 OSBPL10-AS1 ENSG00000174680 CDIP1 SIRAL1 HSP90B1 ZC3H11A PHF3 FFAR2 GOLGA5 GATAD1
ENSG00000236508 TMEM130 AC090164.3 FAM89B AC084824.5 KMT2C YPEL4 SETD2 NPRL2 LOC124906892 AC083843.2 COX7B2 REXO2 ENSG00000278342 HERPUD1 SFSWAP RNU6-648P ENSG00000226461 C14orf39 SRI RNU6-441P NAPRT AL008635.1 ALDH4A1 ENSG00000228703
CCSER2 KRT18P1 ASNSD1 AL358933.1 CHAMP1 IL1B ENSG00000271173 ELMO1 LINC02093 ENSG00000224372 CCL28 GUSBP2 CLEC12A TLE1-DT EYA1 ENSG00000213453 AC091096.1 C18orf54 ZFYVE26 MAP2K2 ZNF207 PGP MIR1276 KLHL2 NOTCH2NLA
BMAL1 CHKA NDST1 IRF2 OBSCN-AS1 RNVU1-17 MT-TP CENPH POLR2J PLA2G10P1 PANK1 OR6V1 BTN2A1 ENSG00000235095 LRPAP1 NAPG ALKBH1 LDLR ZFYVE9 PEX14 ENSG00000276304 MRPS12 DNAJB1 OOEP-AS1 AC099314.1
IDO2 NAPA ENSG00000239207 ZSCAN23 ZNF567 TM4SF18 BRD10 GON4L APOBEC3D SDR42E1 HLA-H LINC00908 ATF5 OR10V2P OS9 PRMT7 C1QL1P1 AC068205.2 RNU1-1 ZBTB40 NDUFA9 CALM3 RIN3 NPY6R ENSG00000261416
ARPP19 ENSG00000232916 CFAP91 TGFA UBE2E2-DT RRN3P1 RNU105C BCL2L2 HERPUD2 EAF2 PHYHIP ARAP3 MTND5P24 NOL8 CTSF RTL5 ENSG00000250076 PHACTR2-AS1 LINC01465 TMEM154 FAM219A MARCHF8 AL022323.5 SGTB FGFR1OP2
